alcohol dehydrogenase (NADP+) activity
Candida tropicalis MYA-3404, Gene Ontology annotations

Catalysis of the reaction: an alcohol + NADP+ = an aldehyde or ketone + NADPH + H+.

Identifier: GO:0008106
Synonyms: alcohol:NADP dehydrogenase activity; aldehyde reductase (NADPH) activity; NADP-aldehyde reductase activity
Parent terms: is a alcohol dehydrogenase [NAD(P)+] activity
Child terms with annotated genes: carbonyl reductase (NADPH) activity (4)
Aspect: molecular function
Evidence codes: IEA electronic annotation

Genes annotated directly (1):
- CTRG_05139 (aldo-keto reductase superfamily protein): enables, IEA

Further genes annotated to more specific terms (4):
- ADH1 (Adh1p)
- ADH5 (Adh5p)
- CTRG_03800 (SDR family oxidoreductase)
- SOU1 (Sou1p)
